GO term: mRNA processing
Species: Xenopus tropicalis
Database: Gene Ontology annotations
Description: Any process involved in the conversion of a primary mRNA transcript into one or more mature mRNA(s) prior to translation into polypeptide.
Identifier: GO:0006397
Parent terms: is a RNA processing; is a mRNA metabolic process
Child terms with annotated genes: mRNA splicing, via spliceosome (169); 7-methylguanosine mRNA capping (6); mRNA 3'-end processing (40); mitochondrial mRNA processing (1)
Aspect: biological process
Evidence codes: IBA biological aspect of ancestor; IEA electronic annotation; ISS sequence or structural similarity

Genes annotated directly (4):
- mettl14 (methyltransferase 14, N6-adenosine-methyltransferase non-catalytic subunit): acts upstream of or within, ISS
- nudt21 (nudix hydrolase 21): acts upstream of or within, IEA | involved in, IBA
- trmt10c (tRNA methyltransferase 10C, mitochondrial RNase P subunit): acts upstream of or within, ISS
- wtap (WT1 associated protein): acts upstream of or within, ISS

Genes annotated directly: acts upstream of or within, IEA (29):
- mettl16 (methyltransferase 16, RNA N6-adenosine)
- alkbh5 (alkB homolog 5, RNA demethylase)
- ptbp3 (polypyrimidine tract binding protein 3)
- syf2 (SYF2 pre-mRNA splicing factor)
- ptbp2 (polypyrimidine tract binding protein 2)
- lsm1 (LSM1 homolog, mRNA degradation associated)
- rbm39 (RNA binding motif protein 39)
- ythdc1 (YTH N6-methyladenosine RNA binding protein C1)
- usp39 (ubiquitin specific peptidase 39)
- hnrnpl (heterogeneous nuclear ribonucleoprotein L)
- rbbp6 (RB binding protein 6, ubiquitin ligase)
- ptbp1 (polypyrimidine tract binding protein 1)
- rbm23 (RNA binding motif protein 23)
- gpatch1 (G-patch domain containing 1)
- dbr1 (debranching RNA lariats 1)
- casc3 (CASC3, exon junction complex subunit)
- ern1 (endoplasmic reticulum to nucleus signaling 1)
- ern2 (endoplasmic reticulum to nucleus signaling 2)
- thoc7 (THO complex 7)
- hnrnpll (heterogeneous nuclear ribonucleoprotein L like)
- smn1 (survival of motor neuron 1)
- bcas2 (breast carcinoma amplified sequence 2)
- lsm2 (LSM2 homolog, U6 small nuclear RNA and mRNA degradation associated)
- thoc2 (THO complex 2)
- u2af2 (U2 small nuclear RNA auxiliary factor 2)
- LOC100144954 (uncharacterized LOC100144954)
- smndc1 (survival motor neuron domain containing 1)
- ssu72 (SSU72 homolog, RNA polymerase II CTD phosphatase)
- pcif1 (phosphorylated CTD interacting factor 1)

Further genes annotated to more specific terms (205):
cwf19l2, eftud2, snrpf, dhx8, ddx46, rnpc3, luc7l2, sfswap, ncbp2, LOC100498473, eif4a3, crnkl1, gpkow, clns1a, ddx41, prpf39.2, ddx17, LOC105947167, snw1, snrnp200, cpsf6, puf60, aqr, znf608, yju2,
LOC100144966, plrg1, sf3b3, smu1, gemin5, pabpn1, dhx40, LOC116410379, ddx5, cmtr1, rbmx, khdc4, ncbp1, prpf39, celf3, LOC105947458, luc7l3, celf1, rprd1a, sde2, gemin7, srpk3, lsm8, rbm8a, snrpc,
LOC108648826, LOC101735090, pqbp1, hnrnpu, sf3b6, cfap410, dhx16, c8h9orf78, tbrg4, pcf11, cpsf7, ppil1, prpf3, cstf3, XB5772073, LOC116410384, snrpb2, rbm5, snrpd3, snrpa1, cwc25, cpsf2, LOC100496477, prpf18, snrnp70,
zmat2, cactin, lsm5, htatsf1, dnajc17, gemin4, cmtr2, LOC100491871, phf5a, sf3a3, hnrnpa1, snrpa, aar2, prpf40a, bud13, rbmx2, ddx39b, prpf40b, ramac, cwc15, rsrc1, rnmt, sf3b1, cpsf4l, tra2a,
u2af1, ilf3, luc7l, cstf1, snrnp35, txnl4b, ubl5, gemin2, wdr83, sf3b4, sf3a2, snrnp25, rprd2, LOC116406640, lsm3, hnrnpul2, cstf2, prmt7, gcfc2, LOC101734659, snrpb, prpf4, rngtt, tra2b, scaf11,
ppie, snrpe, rbm17, sf3b5, snrpg, lsm7, celf4, ddx39a, gemin6, dhx38, rbm22, cstf3l, paxbp1, ddx20, srpk2, hnrnpa0, wdr33, nova2, snu13, cirbp, yju2b, snrpd2, prpf8, cdc40, sf3b2,
prp4k, isy1, fip1l1, prpf6, LOC100487104, lsm11, prpf38b, nova1, celf2, rnf113a, ddx23, mtpap, sf1, XB5939409, sart1, coil, rprd1b, txnl4a, gemin8, sf3a1, prpf19, cwc22, strap, tfip11, celf5,
zcrb1, wbp4, cdc5l, hnrnpul1, hnrnpa2b1, lsm4, LOC105948070, clp1, srpk1, LOC116406745, hnrnpa3, bud31, lsm6, tent2, zrsr2, lsm10, cpsf3, slu7, mfap1, slbp, cwf19l1, ik, xab2, snrpd1, LOC108647437,
prpf38a, prpf31, cpsf4, sfpq, LOC101733192
